# primary ciliary dyskinesia 44

Organism: Rattus norvegicus
Source: Alliance of Genome Resources disease annotations
Evidence codes: IEA electronic annotation

A primary ciliary dyskinesia characterized by recurrent sinopulmonary infections, defective mucociliary clearance, short respiratory epithelial cell motile cilia with decreased motility, and absence of situs inversus that has material basis in homozygous or compound heterozygous mutation in the NEK10 gene on chromosome 3p24.1.

Associated genes (1):
- Nek10 (NIMA-related kinase 10): implicated via orthology, IEA based on NEK10 (Hsa)

Identifier: DOID:0111851
Synonyms: CILD44; primary ciliary dyskinesia 44 without situs inversus
Parent terms: is a autosomal recessive disease; is a primary ciliary dyskinesia
